Organism: Saccharomyces cerevisiae S288C
Source: Gene Ontology annotations
Aspect: biological process
Evidence codes: IBA biological aspect of ancestor; IEA electronic annotation; IMP mutant phenotype; NAS non-traceable author statement

Genes annotated directly (4):
- CST9 (SUMO ligase CST9): involved in, NAS PMID:18297071
- SPO22 (Spo22p): involved in, IMP PMID:16740482; NAS PMID:18297071; IEA; IBA
- ZIP2 (Zip2p): involved in, NAS PMID:18297071
- SPO16 (Spo16p): involved in, NAS PMID:18297071

Complexes and other annotated entities (1):
- Synapsis initiation complex: involved in, NAS PMID:18297071

Further genes annotated to more specific terms (1):
- SET1 (histone methyltransferase SET1)

GO term: regulation of synaptonemal complex assembly
Any process that modulates the frequency, rate or extent of synaptonemal complex assembly. Synaptonemal complex assembly is the cell cycle process in which the synaptonemal complex, a structure that holds paired chromosomes together during prophase I of meiosis and that promotes genetic recombination, is formed.
Identifier: GO:0090173
Parent terms: is a regulation of cell cycle process; is a regulation of chromosome organization; is a regulation of cellular component biogenesis; is a regulation of reproductive process
Regulates: regulates synaptonemal complex assembly
Child terms with annotated genes: positive regulation of synaptonemal complex assembly (1)
